Organism: Xenopus laevis
Source: Gene Ontology annotations
Aspect: molecular function
Evidence codes: ISS sequence or structural similarity

Genes annotated directly (1):
- uhrf1.S (ubiquitin-like with PHD and ring finger domains 1 S homeolog): enables, ISS

GO term: histone H3K14 ubiquitin ligase activity
Catalysis of the transfer of a ubiquitin molecule to histone 3 at the lysine-14 residue.
Identifier: GO:0140851
Synonyms: histone H3-K14 ubiquitin ligase activity; histone ubiquitin ligase activity (H3-K14 specific)
Parent terms: is a histone H3 ubiquitin ligase activity
